microRNA set: negative regulation of amyloid precursor protein catabolic process (GO:1902992)
Species: Mus musculus
Database: miEAA, GO Annotations indirect mature

microRNAs (11):
- mmu-miR-124-3p
- mmu-miR-148a-3p
- mmu-miR-149-5p
- mmu-miR-15a-5p
- mmu-miR-223-3p
- mmu-miR-301b-3p
- mmu-miR-340-5p
- mmu-miR-425-5p
- mmu-miR-494-3p
- mmu-miR-758-3p
- mmu-miR-9-5p
